Organism: Xenopus laevis
Source: Alliance of Genome Resources disease annotations
Evidence codes: IEA electronic annotation

Associated genes (1):
- crnkl1.S (crooked neck pre-mRNA splicing factor 1 S homeolog): implicated via orthology, IEA based on CRNKL1 (Hsa)

Disease: progressive microcephaly with simplified gyral pattern and cerebellar hypoplasia
A congenital nervous system abnormality characterized by severe to profound global developmental delay with inability to sit or walk independently, almost no cognitive development, poor visual fixation, and absent speech; progressive, severe microcephaly; and notable structural brain abnormalities apparent on brain imaging, including simplified gyral pattern, lissencephaly, partial or complete agenesis of the corpus callosum, enlarged ventricles, and cerebellar hypoplasia, that has material basis in heterozygous mutation in the CRNKL1 gene on chromosome 20p11.
Identifier: DOID:0070716
Synonyms: MGCH; MICROCEPHALY, PROGRESSIVE, WITH SIMPLIFIED GYRAL PATTERN AND CEREBELLAR HYPOPLASIA
Parent terms: is a autosomal dominant disease; is a congenital nervous system abnormality
